microRNA: hsa-miR-6515-5p
Species: Homo sapiens
Database: DIANA-TarBase v9

Targets supported by HITS-CLIP (28):
CPEB4, B3GALT1, OPCML, TRIM33, DOCK4, SRRM4, CIART, SMARCC2, NFIA, ENSG00000260729, PSMD13, CNOT11, SATB2, HEXA, SHOC2, DCTPP1, KIF1B, ARID2, ZNF652, ASIC1, PSMB1, CALM1, SF3B1, TP53BP1, PICALM,
USP46, GPM6A, KIF13A
